syncytium formation by cell-cell fusion
Arabidopsis thaliana, Gene Ontology annotations

The formation of a syncytium, a mass of cytoplasm containing several nuclei enclosed within a single plasma membrane, by the fusion of the plasma membranes of two or more individual cells.

Identifier: GO:0000768
Synonyms: syncytium formation by plasma membrane fusion
Parent terms: is a cell-cell fusion
Aspect: biological process
Evidence codes: IEP expression pattern

Genes annotated directly (10):
- EXPA1 (expansin A1): acts upstream of or within, IEP PMID:16942607
- EXPB3 (expansin B3): acts upstream of or within, IEP PMID:16942607
- EXPA16 (expansin A16): acts upstream of or within, IEP PMID:16942607
- EXPA4 (expansin A4): acts upstream of or within, IEP PMID:16942607
- EXPA15 (expansin A15): acts upstream of or within, IEP PMID:16942607
- EXPA8 (expansin A8): acts upstream of or within, IEP PMID:16942607
- EXPA6 (expansin A6): acts upstream of or within, IEP PMID:16942607
- EXPA10 (expansin A10): acts upstream of or within, IEP PMID:16942607
- EXP3 (Barwin-like endoglucanases superfamily protein): acts upstream of or within, IEP PMID:16942607
- EXPA20 (expansin A20): acts upstream of or within, IEP PMID:16942607
